Organism: Sus scrofa
Source: Gene Ontology annotations
Aspect: molecular function
Evidence codes: IBA biological aspect of ancestor; IEA electronic annotation

Genes annotated directly (3):
- CALCR: enables, IEA
- CALCRL: enables, IBA; IEA
- RAMP1 (receptor activity modifying protein 1): enables, IEA

GO term: calcitonin gene-related peptide receptor activity
Combining with a calcitonin gene-related polypeptide (CGRP) to initiate a change in cell activity.
Identifier: GO:0001635
Synonyms: calcitonin gene-related polypeptide receptor activity; CGRP receptor
Parent terms: is a calcitonin family receptor activity
